LY83583
Homo sapiens, Probes & Drugs

Targets (11):
- ALDH1A1 (aldehyde dehydrogenase 1 family member A1): biochemical pActivity 4.8
- MEN1 (menin 1): biochemical pActivity 5.1
- GUCY1B1 (guanylate cyclase 1 soluble subunit beta 1): biochemical pActivity 6.0
- KMT2A (lysine methyltransferase 2A): biochemical pActivity 5.1
- MAPT (microtubule associated protein tau): biochemical pActivity 4.55
- RORC (RAR related orphan receptor C): biochemical pActivity 5.42
- GUCY1A1 (guanylate cyclase 1 soluble subunit alpha 1): biochemical pActivity 6.0
- GUCY1A2 (guanylate cyclase 1 soluble subunit alpha 2): biochemical pActivity 6.0
- GUCY1B2 (guanylate cyclase 1 soluble subunit beta 2 (pseudogene)): biochemical pActivity 6.0
- FFP: biochemical pActivity 4.3
- FTL (ferritin light chain): biochemical pActivity 4.45
